# rock

Organism: Homo sapiens
Source: Harmonizome dataset GeneRIF Biological Term Annotations
Set type: biological term
Association: gene-biological term associations from literature-supported statements describing functions of genes
Measurement: association by literature curation

Genes (73):
- AR (androgen receptor)
- ARG2 (arginase 2)
- ARHGAP24 (Rho GTPase activating protein 24)
- CCL11 (C-C motif chemokine ligand 11)
- CCN2 (cellular communication network factor 2)
- CCND1 (cyclin D1)
- CDK1 (cyclin dependent kinase 1)
- CDKN1B (cyclin dependent kinase inhibitor 1B)
- CHORDC1 (cysteine and histidine rich domain containing 1)
- CLDN4 (claudin 4)
- CLDN5 (claudin 5)
- CORO1B (coronin 1B)
- CSF2 (colony stimulating factor 2)
- CTNNB1 (catenin beta 1)
- CXADR (CXADR cell adhesion molecule)
- DIAPH1 (diaphanous related formin 1)
- DPYSL2 (dihydropyrimidinase like 2)
- EDN1 (endothelin 1)
- ERBB2 (erb-b2 receptor tyrosine kinase 2)
- EZR (ezrin)
- FAS (Fas cell surface death receptor)
- FLNA (filamin A)
- GNA11 (G protein subunit alpha 11)
- GNA12 (G protein subunit alpha 12)
- GNA13 (G protein subunit alpha 13)
- GZMB (granzyme B)
- HDAC6 (histone deacetylase 6)
- HNRNPC (heterogeneous nuclear ribonucleoprotein C)
- HRAS (HRas proto-oncogene, GTPase)
- HSPB1 (heat shock protein family B (small) member 1)
- IKBKB (inhibitor of nuclear factor kappa B kinase subunit beta)
- IKBKG (inhibitor of nuclear factor kappa B kinase regulatory subunit gamma)
- IL1B (interleukin 1 beta)
- KCNA2 (potassium voltage-gated channel subfamily A member 2)
- MAPK14 (mitogen-activated protein kinase 14)
- MSN (moesin)
- MYC (MYC proto-oncogene, bHLH transcription factor)
- MYL2 (myosin light chain 2)
- MYLK (myosin light chain kinase)
- NFE2 (nuclear factor, erythroid 2)
- NFKB1 (nuclear factor kappa B subunit 1)
- NRG1 (neuregulin 1)
- NUCLEOLIN (nucleolin multifunctional protein)
- OLR1 (oxidized low density lipoprotein receptor 1)
- PAX6 (paired box 6)
- PKN1 (protein kinase N1)
- PLEKHG5 (pleckstrin homology and RhoGEF domain containing G5)
- PMPCA (peptidase, mitochondrial processing subunit alpha)
- PMPCB (peptidase, mitochondrial processing subunit beta)
- PPP1R12A (protein phosphatase 1 regulatory subunit 12A)
- PRKG1 (protein kinase cGMP-dependent 1)
- PTEN (phosphatase and tensin homolog)
- PTHLH (parathyroid hormone like hormone)
- RHOA (ras homolog family member A)
- RHOB (ras homolog family member B)
- RHOD (ras homolog family member D)
- RND3 (Rho family GTPase 3)
- ROCK1 (Rho associated coiled-coil containing protein kinase 1)
- ROCK2 (Rho associated coiled-coil containing protein kinase 2)
- RS1 (retinoschisin 1)
- SKP2 (S-phase kinase associated protein 2)
- SMAD4 (SMAD family member 4)
- SMN1 (survival of motor neuron 1, telomeric)
- SNAI2 (snail family transcriptional repressor 2)
- SOX9 (SRY-box transcription factor 9)
- SRC (SRC proto-oncogene, non-receptor tyrosine kinase)
- TGFB1 (transforming growth factor beta 1)
- TGM4 (transglutaminase 4)
- TNC (tenascin C)
- TP53 (tumor protein p53)
- TPPP (tubulin polymerization promoting protein)
- UTS2 (urotensin 2)
- VEGFA (vascular endothelial growth factor A)
